distal dendrite (GO:0150002)
Rattus norvegicus, miEAA, GO Annotations indirect mature

microRNAs (1):
- rno-miR-26a-5p
